Organism: Mus musculus
Source: miEAA, GO Annotations indirect mature

microRNAs (1):
- mmu-miR-122-5p

microRNA set: iron ion transmembrane transporter inhibitor activity (GO:0097690)
